# adrenomedullin receptor complex (GO:1903143)

Organism: Homo sapiens
Source: miEAA, GO Annotations indirect mature

microRNAs (1):
hsa-miR-124-3p
